Gene set: Sclerocornea
Species: Homo sapiens
Database: Enrichr library DisGeNET
Set type: genes associated with a disease
Resource: https://www.disgenet.org

Genes (30):
TMEM107, CC2D2A, VAC14, HCCS, MKS1, FIG4, HMX1, TMEM216, FGFR1, LBX1, NDP, WDPCP, CSPP1, B9D1, OTX2, RAX, SLC25A24, NDUFB11, COX7B, GJA8, TBX1, RPGRIP1L, PXDN, B9D2, TMEM67,
CEP290, TCTN2, TMEM231, RPGRIP1, FOXE3
